Transcription factor: ZNF594 (zinc finger protein 594)
Species: Homo sapiens
Database: ChEA3 tissue library, skin
Content: genes co-expressed with the factor in samples of this tissue

Co-expressed genes (299):
PCDHA10 PCDHA8 PCDHA5 TRPM3 RP11-299H22.3 SLITRK5 POTEH POTEE GOLGA2P11 PCDHA3 LA16C-3G11.7 DYNC2H1 BAGE2 DUXAP9 POTEI FAR2P1 PCDHA9 AKAP8P1 OR52D1 RP11-335E8.1 OR51B8P RPL32P14 CTD-2269E23.3 POTEG SUCLA2P2
OR51I1 OR51M1 OR8D1 AC073091.2 OR51B6 RP11-275A14.1 NFYAP1 PES1P1 OR8D2 EIF3FP1 OR8G2P CCDC144NL MYH4 RP11-536C10.10 NBPF5P OR51I2 TPTE MED15P7 OR51Q1 GS1-600G8.4 MYH13 OR51B3P SRSF1P1 OR10D3 OR8B10P
OR8X1P AC104389.31 ATXN3L TUFMP1 RP11-601H16.1 MED15P1 RP11-42L13.3 OR8B6P RP11-419C19.3 OR8B2 RP13-492C18.2 OR51J1 ANKRD30A PMPCAP1 AC009310.1 SUCLG2P4 RYR2 OR8G3 OR8B8 AC000374.1 RP11-419C19.1 OGT NF1P8 OR51A10P OR8Q1P
OR51B2 RP11-467M13.3 OR51K1P AACSP1 CENPIP1 DPY19L3 SPATA31C2 OR8B4 WI2-88277B6.1 MYH1 OR8G1 AGMO OR8C1P NF1P6 GRAMD4P2 RP11-345K9.3 ALK GTF2IP13 RP11-702C7.1 RPP40P1 EPHA3 USP24P1 RP11-419L9.1 PCDHA2 WDR27
DPPA3P3 ZNF780B PHF2P2 TBX10 RP11-124L9.2 NBEA FAR2P4 RP11-536C10.26 TMPRSS5 RP13-146A14.1 ADGRV1 FAR2P2 CCDC144BP SOX5 OR8A2P CACNG8 AC104057.1 OR8B9P GRM8 CTD-2269E23.2 AC104073.1 RP11-667F9.1 RP11-454P7.3 INTS4 ABCC6P1
INTS4P2 AL356585.1 AL356585.2 DNAH14 RP11-373A6.1 BIRC6 SYTL5 KNTC1 MMP16 SLC24A2 MORC4 RP11-498E11.2 MS4A13 THADA FOXR2 OPRD1 SMG1P5 INTS4P1 COL19A1 TXNL1P1 CLPSL1 RP11-262H14.5 SALL4P1 AP000705.6 SLC5A3
RGPD2 RP11-1023L17.2 MTAP BX004987.1 HERC2P4 SHROOM4 AC000362.1 SLC6A10P OR5AW1P OR3D1P SLCO5A1 MORN1 RP11-746P2.3 DCAF16 POLR2J2 DNHD1 PCDHA7 UGGT2 RPL32P3 DNM1 RAB26 GAMTP2 AL050303.11 ATR RP11-697E23.1
RP11-1415C14.3 RAC1P9 KRT8P4 ZNF608 RP11-252A24.2 AC136616.1 SPICE1 BMS1P22 SREK1 RP11-344E13.1 HERC2P2 AC002075.3 RBM39 POLQ CCDC14 MYSM1 DZIP1 GS1-541M1.2 TMTC2 PDE3A PCDHA6 CCDC102B SLC26A2 OR51B5 SNX18P3
SCAND2P OR8B1P MDM4 COA1 PPFIBP1 RP13-492C18.1 STAG3L3 ZNF788P SNX18P12 RP11-9J18.1 KCNV2 CDRT15P5 TNRC6A NSUN5P1 RP11-848G14.5 NF1 ST8SIA4 DNAH2 OR13G1 TAS2R3 AC009477.7 NAIP CTB-118P15.3 USP34 ZNF207
AP000769.1 HEMK1 ART3 TP53TG3HP ACP6 RP11-167P23.4 HERC2P3 VN1R53P DMRTA1 RBM15 ZNF814 CTD-2134P3.2 STAG3L2 RP11-328P23.2 RP11-91P24.3 MZF1 RP11-378I6.2 SLC25A24P1 BX072566.1 UNC80 VENTXP3 ERVW-1 CCDC57 AL589743.1 TFAP2B
SORCS1 SPDYE16 POTEF TRIM52 ACTBL2 RPL3P6 RP11-401G5.1 GRIA2 PARGP1 RP11-347H15.5 BOD1L1 TUBB8P1 RP11-378I6.3 ZNF621 BICD1 ADAM22 TUT4 PCDHA4 MEOX2 RP11-366M4.14 SRSF11 RP11-42L13.2 RP11-1023L17.1 LRP6 PDLIM1P3
UBE2V1P12 LUC7L3 PHB2 SLC16A6P1 RGPD5 HGF TMEM161B PRKDC EDRF1 COL9A3 UHRF2 TTC17 EYA4 OR51AB1P RGPD1 CREBZF CHD6 PHF14 SLC25A45 PDZD9 NKTR PHB1P13 SPATA31C1 ZNF587
